Organism: Homo sapiens
Source: Harmonizome dataset GO Biological Process Annotations 2023
Set type: biological process
Association: gene-biological process associations from curated gene annotations
Measurement: association by literature curation

Genes (10):
NOS2 PIK3R6 LEP DNASE1L3 RIPK3 AGER DNASE1 KLRB1 NCR1 ICAM1

Set: regulation of leukocyte mediated cytotoxicity
Any process that modulates the frequency, rate, or extent of leukocyte mediated cytotoxicity. (Gene Ontology, GO_0001910)
Link: http://amigo.geneontology.org/amigo/term/GO_0001910
